Organism: Bos taurus
Source: Gene Ontology annotations
Aspect: biological process
Evidence codes: IEA electronic annotation; ISS sequence or structural similarity

Genes annotated directly (2):
- CTSD (cathepsin D): involved in, IEA
- OOEP (oocyte expressed protein): involved in, ISS

Further genes annotated to more specific terms (211):
A0A3Q1LVG5 A0A3Q1MJG2 A0AAF6Z7L1 ABCA12 ABCC8 ABCG1 ACD ACSL3 ADCY5 ADCY8 ADRA2A AKAP5 AKT1 ALDH7A1 ALOX5 ANG ANKRD1 APOD APOE ARF6 ARHGAP44 ATP2C1 B3GAT3 BAG3 BAIAP3
BARD1 BLK BRSK2 C1QTNF3 C2CD5 CABP1 CACNA2D1 CACNG4 CAMK1 CCL5 CD200 CDH1 CDK16 CELA2 CEP120 CEP131 CEP135 CEP290 CEP295 CHGA CHP1 CHP2 CIB1 CLN3 CLOCK
CNST CSK DERL2 DERL3 DMTN DNAJA1 DNAJC1 DNM1L DPH3 DRD2 DRD3 DRD4 ECT2 EDEM1 EDEM2 EFCAB7 EFNA5 EP300 ERBB2 ERLEC1 ERP29 F2R F2RL1 FAM76B FERMT1
FGG FKBP1B FOXO1 FRAT1 FRMD4A FYN G3MWX2 G6PC2 GAPVD1 GCG GCK GDI1 GHRH GHRL GIP GOLPH3L GPER1 GPLD1 GSK3B HCLS1 HDAC3 HMGCR HNF4A HRAS ICE1
IER3IP1 IFNG IGF1 IL1B IL6 INHBB INPP5K INS IRS1 IRS2 ITGB1BP1 JUP KCNB1 KIF20B KRT20 LEP LOC786363 LYPLA1 MCU MFF MIEF2 MLLT6 MLXIPL MTNR1B MYO18A
NDEL1 NEUROD1 NLGN2 NNAT NR1D1 NR1H3 NR1H4 OAZ1 OAZ2 OAZ3 OPRM1 OR51E2 OS9 PARK7 PCM1 PCNT PDX1 PDZK1 PGRMC1 PICK1 PIK3R1 PIK3R2 PIM3 PKDCC POFUT3
POFUT4 PPID PPM1F PPP3CB PRKCD PRKD1 PRR5L PTPN1 PTPN14 PTPN22 PTPN23 RAB23 RAC1 RACK1 RBM22 RFX6 RHBDF1 RHBDF2 RIPOR1 RSAD2 RXRA SEPTIN8 SERGEF SFN SIRT4
SIRT6 SIRT7 SLC25A22 SLC9B2 SNX12 SNX3 SRRM3 SSTR5 SVIP SYT7 TARDBP TCAF1 TCAF2 TGFB1 TGFB2 TMED10 TMEM97 TPR TREM2 TRIM28 TRPM5 UBAC2 UBE2J1 UCN3 UFM1
UHMK1 UQCC2 VAMP4 WRAP53 XPO4 YWHAB YWHAE ZC3H11A ZC3H12A ZFAND1 ZPR1

GO term: regulation of establishment of protein localization
Any process that modulates the frequency, rate or extent of the directed movement of a protein to a specific location.
Identifier: GO:0070201
Synonyms: regulation of establishment of protein localisation
Parent terms: is a regulation of protein localization
Regulates: regulates establishment of protein localization
Child terms with annotated genes: regulation of protein transport (191); regulation of establishment of protein localization to chromosome (2); regulation of protein targeting (16); negative regulation of establishment of protein localization (58); positive regulation of establishment of protein localization (119)
